# histone H3 acetylation

Organism: Homo sapiens
Source: miEAA, miRPathDB GO Biological process mature

microRNAs (6):
hsa-miR-26a-5p, hsa-miR-199a-5p, hsa-miR-34a-3p, hsa-miR-155-5p, hsa-miR-574-3p, hsa-miR-452-5p
